Ectopia Lentis, Spontaneous Filtering Blebs, and Craniofacial Dysmorphism
Rattus norvegicus, Rat Genome Database disease ontology annotations

Traboulsi syndrome is characterized by dislocated crystalline lenses and anterior segment abnormalities in association with a distinctive facies involving flat cheeks and a beaked nose. Some affected individuals develop highly unusual nontraumatic conjunctival cysts (filtering blebs), presumably caused by abnormal thinning of the sclera. FDLAB is caused by homozygous mutation in the ASPH gene on chromosome 8q12. (OMIM)

Identifier: DOID:9000195
Synonyms: ASPH-related condition; facial dysmorphism, lens dislocation, anterior segment abnormalities, and spontaneous filtering blebs; FACIAL DYSMORPHISM-LENS DISLOCATION-ANTERIOR SEGMENT ABNORMALITIES-SPONTANEOUS FILTERING BLEBS SYNDROME; FDLAB; SHAWAF-TRABOULSI SYNDROME; Traboulsi syndrome
Parent terms: is a Ectopia Lentis; is a Craniofacial Abnormalities
Evidence codes: ISO sequence orthology

Genes annotated directly (1):
- Asph (aspartate-beta-hydroxylase): ISO from CTD; ISO from OMIM; ISO from ClinVar PMID:25741868
